Organism: Homo sapiens
Source: Enrichr library Jensen COMPARTMENTS
Set type: proteins located in a subcellular compartment
Resource: http://compartments.jensenlab.org/

Genes (126):
ARNT ASCL1 ASCL2 ASCL3 ASCL4 ASCL5 ATF1 ATF4 BDP1 BRF1 CARM1 CBFB CCNH CDK7 CEBPA CEBPB CREB1 CTNNB1 DDIT3 E2F1 ERCC1 ERCC2 ERCC3 ERCC4 FOXH1
GATA4 GTF2A1 GTF2A1L GTF2A2 GTF2B GTF2E1 GTF2E2 GTF2F1 GTF2F2 GTF2H1 GTF2H2 GTF2H3 GTF2H4 GTF2H5 GTF3C1 GTF3C2 GTF3C3 GTF3C4 GTF3C5 GTF3C6 HAND1 HIF1A HIPK2 HMGA1 HNRNPAB
HYAL2 ING2 KAT2A KLF4 LEF1 MED10 MED14 MED18 MED25 MED31 MED4 MED6 MMS19 MNAT1 MYF5 MYF6 NEUROD1 NFATC2 NFYA NFYB NFYC NKX2-5 NONO NR1H3 NR5A1
NR5A2 POLR1G PPARG RB1 RXRA SFPQ SMAD2 SMAD4 SNAPC1 SNAPC4 SOX14 SOX15 SOX17 SOX18 SOX4 SOX8 SOX9 STAT3 SUPT3H TADA3 TAF1 TAF10 TAF11 TAF12 TAF13
TAF1B TAF1C TAF1D TAF1L TAF2 TAF3 TAF4 TAF4B TAF5 TAF5L TAF6 TAF7 TAF7L TAF8 TAF9 TAF9B TBP TBPL1 TCEA1 TCF12 TCF3 TCF7L2 TRIM28 TRRAP VDR
WWOX

Gene list: GO:0044798
